microRNA set: GO0071493 cellular response to uv b
Species: Homo sapiens
Database: miEAA, miRWalk GO mature

microRNAs (4):
hsa-miR-16-5p hsa-miR-26b-5p hsa-miR-25-3p hsa-miR-1-3p
